Organism: Xenopus laevis
Source: Gene Ontology annotations
Aspect: molecular function
Evidence codes: IEA electronic annotation; ISS sequence or structural similarity

Genes annotated directly (1):
- abhd11.L (abhydrolase domain containing 11 L homeolog): enables, ISS

Genes annotated directly: enables, IEA (12):
lipi.S, lpl.L, lipg.S, lipe.L, lipc.S, lipi.L, lipe.S, lpl.S, pnliprp1.S, plcg2.L, pnliprp2.L, ldah.L

Further genes annotated to more specific terms (68):
- smpd1.L (sphingomyelin phosphodiesterase 1 L homeolog)
- smpdl3a.L (sphingomyelin phosphodiesterase acid-like 3A L homeolog)
- pla2g12a.S (phospholipase A2 group XIIA S homeolog)
- plcl1.L (phospholipase C like 1 (inactive) L homeolog)
- aadac.S (arylacetamide deacetylase S homeolog)
- pla2g12b.L (phospholipase A2 group XIIB L homeolog)
- abhd3.L (abhydrolase domain containing 3 L homeolog)
- abhd2.S (abhydrolase domain containing 2 S homeolog)
- smpd4.L (sphingomyelin phosphodiesterase 4 L homeolog)
- daglb.L
- enpp2.L (ectonucleotide pyrophosphatase/phosphodiesterase 2 L homeolog)
- plcd1.S (phospholipase C delta 1 S homeolog)
- abhd6.L (abhydrolase domain containing 6 L homeolog)
- smpd5l.S (sphingomyelin phosphodiesterase 5-like S homeolog)
- plcd3.S (phospholipase C delta 3 S homeolog)
- abhd6.S (abhydrolase domain containing 6 S homeolog)
- daglb.S
- pla2g4a.L (phospholipase A2 group IVA L homeolog)
- pnpla4.L (patatin like phospholipase domain containing 4 L homeolog)
- plbd2.L (phospholipase B domain containing 2 L homeolog)
- abhd3.S (abhydrolase domain containing 3 S homeolog)
- plcg1.S (phospholipase C gamma 1 S homeolog)
- smpd3.L (sphingomyelin phosphodiesterase 3 L homeolog)
- plcd4.L (phospholipase C delta 4 L homeolog)
- plcd4.S (phospholipase C delta 4 S homeolog)
- cel.S
- plcb2.L (phospholipase C beta 2 L homeolog)
- napepld.S (N-acyl phosphatidylethanolamine phospholipase D S homeolog)
- plcd3.L (phospholipase C delta 3 L homeolog)
- pld1.L (phospholipase D1 L homeolog)
- prdx6.S (peroxiredoxin 6 S homeolog)
- pld6.S (phospholipase D family member 6 S homeolog)
- pnpla1.S (patatin like phospholipase domain containing 1 S homeolog)
- pla2g1bl.L (phospholipase A2 group IB like L homeolog)
- pla2g6.S (phospholipase A2 group VI S homeolog)
- plcb4.S (phospholipase C beta 4 S homeolog)
- pla2g12b.S (phospholipase A2 group XIIB S homeolog)
- pla2g6.L (phospholipase A2 group VI L homeolog)
- pnpla6.L (patatin like phospholipase domain containing 6 L homeolog)
- plcl1.S (phospholipase C like 1 (inactive) S homeolog)
- plce1.L (phospholipase C epsilon 1 L homeolog)
- pnpla2.S (patatin like phospholipase domain containing 2 S homeolog)
- pnpla8.L (patatin like phospholipase domain containing 8 L homeolog)
- cel.2.S
- pld2.L (phospholipase D2 L homeolog)
- pla2g2e.S (phospholipase A2 group IIE S homeolog)
- plcb4.L (phospholipase C beta 4 L homeolog)
- plcb3.L (phospholipase C beta 3 L homeolog)
- prdx6.L (peroxiredoxin 6 L homeolog)
- cel.L
- plcg1.L (phospholipase C gamma 1 L homeolog)
- napepld.L (N-acyl phosphatidylethanolamine phospholipase D L homeolog)
- mgll.L
- abhd12.L (abhydrolase domain containing 12 L homeolog)
- cel.2.L
- enpp2.S (ectonucleotide pyrophosphatase/phosphodiesterase 2 S homeolog)
- pnpla2.L (patatin like phospholipase domain containing 2 L homeolog)
- smpd3.S (sphingomyelin phosphodiesterase 3 S homeolog)
- abhd1.S (abhydrolase domain containing 1 S homeolog)
- abhd12.S (abhydrolase domain containing 12 S homeolog)
- plcd1.L (phospholipase C delta 1 L homeolog)
- abhd1 (abhydrolase domain containing 3)
- pld1.S (phospholipase D1 S homeolog)
- pla2g4f.L (phospholipase A2 group IVF L homeolog)
- pla2g1b.L (phospholipase A2 group IB L homeolog)
- pnpla3.L (patatin like phospholipase domain containing 3 L homeolog)
- plch2.S (phospholipase C eta 2 S homeolog)
- plch1.L (phospholipase C eta 1 L homeolog)

GO term: lipase activity
Catalysis of the hydrolysis of a lipid.
Identifier: GO:0016298
Parent terms: is a hydrolase activity, acting on ester bonds
Child terms with annotated genes: sterol ester esterase activity (5); triacylglycerol lipase activity (18); monoacylglycerol lipase activity (8); phospholipase activity (54)
